Set: Colon LS123 PDB:200121 LS123 CRC65
Species: Homo sapiens
Database: Enrichr library ProteomicsDB 2020
Set type: proteins with high abundance in a cell line or tissue by mass spectrometry
Resource: https://www.proteomicsdb.org/

Genes (387):
S100A11 ADAM9 TUBB2A MAVS BARD1 ZNRF2 THG1L DIAPH3 RBM23 PRDX6 LPCAT2 TPD52 KDM6A PHLDB2 GPSM2 ZBTB2 USP54 CDH3 RPL29 INPP4B MSLN TMEM40 BAIAP2 L1CAM GPR180
FAAP100 CKS1B GLB1L2 FIRRM RASAL2 FDX1 EXPH5 GABARAPL1 ZNF185 PTS TMEM106B ZNF629 MPLKIP ABL2 C5orf15 SH2D3A IFITM3 TRERF1 ITCH AXL PKP2 TBX3 TUFT1 GPRC5A DGAT1
LTBR LAMB3 MELK RCCD1 STRA6 MAML1 AGPAT2 TPCN1 CAPN2 HRAS KIRREL1 TPD52L2 NHSL3 KRT20 PCDH1 NSUN6 IQGAP3 TXN PTPN14 PATJ HMGA1 SEPTIN8 F3 SMYD2 DCTPP1
ZFYVE9 TAF9 ITFG1 NCOA6 ANLN MTCL2 UBE2C STXBP6 LONP2 COBL MED25 SDC4 MBOAT7 TOMM34 TRIM44 PTOV1 LAMA3 LAMA5 DTNB UXS1 PLAU RNF149 ZNF593 GRHL2 TRAM1
PARD6B BOLA2B KIF22 REEP3 EPS8L1 PARP4 TUSC2 MAL2 GALNT12 NSFL1C CDC25B ATP9A PAK2 TUBB4B TUBB2B KCTD15 FKBP1A RAD51AP1 ITSN1 SERPINB2 CNNM4 PPL HMGB1 RPS27 EPC1
TMEM128 SREBF2 EPS8L2 CASZ1 ANO1 SH2D4A PRSS8 TBC1D4 DVL3 STARD13 TMEM41B ITPKC MYO9A LBH MPP7 USP6NL CCDC82 FLNB PPFIBP1 ZDHHC6 MACF1 C6orf132 GPT2 ARK2N ATAD5
AFG2B KIF20A AFAP1 ERCC6 SH3RF1 TSEN34 CHMP4C SACK1D SKP2 MAP3K2 KLK6 SERPINH1 BMI1 CTTN ANXA3 REST TRIM29 TRMT61A TINAGL1 TPRN C1GALT1C1 SLC20A1 TTC21B TSSC4 MAF1
PACSIN3 XPA S100A14 SFN BBLN CCDC28A DAPK3 AFF4 ANKRD54 TACSTD2 MBNL2 SHKBP1 PTRH1 PPFIA1 EPB41L5 SCEL COL18A1 CDK1 HOOK1 PDLIM1 CDC42BPA PYGO2 SLC2A3 ANKRD40 SNX14
SNCG LAMC2 ITFG2 ANKRD16 TARS1 TGM2 LMTK2 ZNF768 MRPL42 UBQLN4 SAV1 POLI DOCK9 SACK1H C1orf116 PSMB4 R3HDM4 TAF7 MVP BIRC2 CYTH3 MACC1 SAMD4A NEBL MATN2
FAM168A CHTF18 EMD PHF21A ASB9 REEP4 LATS1 PDLIM5 ATOX1 ANXA11 SAR1B DPYSL3 DAG1 BCL2L12 AMACR CLIC3 SVIL SLC12A2 MARK2 PTK7 B3GNT2 CAV2 DCUN1D3 S100A4 LYST
DHRSX NFAT5 RBP1 ITGB6 CAPN1 HSPH1 SPINT2 FAU RAC1 QDPR ST14 IVNS1ABP PTGES ARID4B C19orf33 GNE NCOR1 ZNF146 GOLM1 BCAM GIPC1 RNF121 ARHGAP23 EIF4A2 FCER1G
ADK EXT2 ENTPD6 DLG5 ACAT1 MYH14 STIM1 HMMR CRABP2 KATNAL2 MARVELD3 S100A16 MTMR2 BCKDK CDS1 TRIM16 ARHGEF5 GLS SULT2B1 DSTN HPGD AJUBA PYCR3 CBFA2T2 LARP6
RAB11A NABP2 CAPNS1 CTNNBIP1 NR2F6 PIR CDC42EP1 STK3 BAD CHORDC1 HGFAC STAU1 TENM3 SIK2 WLS SQLE PEDS1 SCRIB CADM4 TMEM123 MOB2 NUDT15 SRSF8 XXYLT1 STEAP1
PHF12 GFUS MAFF ESYT2 BCOR ANKRD39 ST3GAL1 RBM38 HLA-G GZF1 TP53 PPME1 CLSTN1 MICALL1 RGL2 NTAQ1 CDCA3 SLC2A1 DLG1 OASL UBE2A MANSC1 MZT2B SDHAF2 PLXNA2
ARHGAP39 NAXD PLEKHA7 CDK16 ZNF316 KLC3 ZHX1 GDPD3 SAPCD2 GPAT3 DAB2IP APBB2 SENP6 ARHGAP12 FBXO11 TMEM223 FH APOBEC3F EPB41L1 KRT80 FIGNL1 DHX35 SUFU TNRC18 SLC1A3
TSPAN1 ID1 HMGCR GRPEL1 KATNAL1 SLC20A2 LIN54 NFKBIB CLNS1A CDCP1 PFKFB2 KIAA1671
